Organism: Drosophila melanogaster
Source: FlyBase phenotype annotations (phenotypic class, or the anatomical structure affected)

Genes whose perturbation gives this phenotype (4):
- Awh (Arrowhead): Awh<unspecified>
- Gcn5 (Gcn5 acetyltransferase): Gcn5<E333st> (wandering third instar larval stage) PMID:16135811
- Parp1 (Poly-(ADP-ribose) polymerase 1): Parp1<CH1> PMID:12543974
- br (broad): br<2Bbc-1> PMID:11755053

Phenotype: polytene chromosome puff
